Organism: Rattus norvegicus
Source: Rat Genome Database disease ontology annotations
Evidence codes: ISO sequence orthology

Genes annotated directly (7):
- Tgm1 (transglutaminase 1): ISO from ClinVar PMID:25741868
- Ntrk1 (neurotrophic receptor tyrosine kinase 1): ISO from ClinVar PMID:10861667
- Dsp (desmoplakin): ISO from ClinVar PMID:25741868
- Tspear (thrombospondin-type laminin G domain and EAR repeats): ISO from ClinVar PMID:22678063
- Fzd6 (frizzled class receptor 6): ISO from ClinVar PMID:25741868
- Pstpip1 (proline-serine-threonine phosphatase-interacting protein 1): ISO from ClinVar PMID:28492532
- Lig3 (DNA ligase 3): ISO from ClinVar PMID:25741868

Further genes annotated to more specific terms (2):
- Alpk1 (alpha-kinase 1)
- Itpr2 (inositol 1,4,5-trisphosphate receptor, type 2)

Disease: anhidrosis
A hypohidrosis that is characterized by the inability to sweat and has symptom hyperthermia and dry skin.
Identifier: DOID:11156
Synonyms: absence of sweating; adiaphoresis
Parent terms: is a hypohidrosis
Child terms with annotated genes: isolated anhidrosis with normal sweat glands (1); congenital insensitivity to pain with anhidrosis (1); Retinal Dystrophy, Optic Nerve Edema, Splenomegaly, Anhidrosis, and Migraine Headache Syndrome (1)
